Curated Gene Ontology annotations of one organism
Evidence codes: IDA direct assay

calcium ion binding (molecular function, GO:0005509)
- fls (Fervidolysin): enables, IDA PMID:14687574

peptidase activity (molecular function, GO:0008233)
- fls: enables, IDA PMID:16535379

protein autoprocessing (biological process, GO:0016540)
- fls: involved in, IDA PMID:12072953

proteolysis (biological process, GO:0006508)
- fls: involved in, IDA PMID:16535379

cell surface (cellular component, GO:0009986)
- fls: located in, IDA PMID:16535379

Organism: Fervidobacterium pennivorans
